# Microphthalmia

Organism: Homo sapiens
Source: Human Phenotype Ontology gene annotations

A developmental anomaly characterized by abnormal smallness of one or both eyes.

Genes with this phenotype in their diseases (295):
- ABCB6: microphthalmia, isolated, with coloboma 7 (OMIM:614497, occasional)
- ACTB: Baraitser-Winter syndrome 1 (OMIM:243310, occasional)
- ACTG1: Baraitser-winter syndrome 2 (OMIM:614583, occasional)
- ALDH1A3: isolated microphthalmia 8 (OMIM:615113, 3/6); Isolated complete colobomatous microphthalmia (ORPHA:35612, very frequent)
- ALDH6A1: methylmalonate semialdehyde dehydrogenase deficiency (OMIM:614105)
- ALX1: frontonasal dysplasia - severe microphthalmia - severe facial clefting syndrome (OMIM:613456, 3/3); Frontonasal dysplasia-severe microphthalmia-severe facial clefting syndrome (ORPHA:306542, frequent)
- ALX3: frontorhiny (OMIM:136760); Frontorhiny (ORPHA:391474, frequent)
- ALX4: Frontonasal dysplasia-alopecia-genital anomalies syndrome (ORPHA:228390, frequent); frontonasal dysplasia with alopecia and genital anomaly (OMIM:613451, 1/2)
- AP2M1: Epilepsy with myoclonic-atonic seizures (ORPHA:1942, very rare)
- ARHGAP31: Adams-Oliver syndrome 1 (OMIM:100300); Adams-Oliver syndrome (ORPHA:974, frequent)
- ARVCF: 22q11.2 deletion syndrome (ORPHA:567, occasional)
- ARX: developmental and epileptic encephalopathy, 1 (OMIM:308350, 1/1)
- ASPH: facial dysmorphism-lens dislocation-anterior segment abnormalities-spontaneous filtering blebs syndrome (OMIM:601552, occasional)
- ATN1: congenital hypotonia, epilepsy, developmental delay, and digital anomalies (OMIM:618494, 1/8)
- ATOH7: persistent hyperplastic primary vitreous, autosomal recessive (OMIM:221900); Persistent hyperplastic primary vitreous (ORPHA:91495, very frequent)
- B3GALNT2: muscular dystrophy-dystroglycanopathy (congenital with brain and eye anomalies), type a, 11 (OMIM:615181, 2/7); Walker-Warburg syndrome (ORPHA:899, frequent)
- B4GAT1: Walker-Warburg syndrome (ORPHA:899, frequent)
- B9D1: Meckel syndrome (ORPHA:564, frequent)
- B9D2: Meckel syndrome (ORPHA:564, frequent)
- BCOR: Oculofaciocardiodental syndrome (ORPHA:2712, very frequent); microphthalmia, syndromic 1 (OMIM:309800); Microphthalmia, Lenz type (ORPHA:568, very frequent); 1 more
- BEST1: Isolated complete colobomatous microphthalmia (ORPHA:35612, very frequent); autosomal dominant vitreoretinochoroidopathy (OMIM:193220, occasional)
- BMP4: microphthalmia with brain and digit anomalies (OMIM:607932); Microphthalmia with brain and digit anomalies (ORPHA:139471, very frequent)
- BRCA1: Fanconi anemia (ORPHA:84, occasional); Fanconi anemia, complementation group S (OMIM:617883)
- BRCA2: Fanconi anemia (ORPHA:84, occasional)
- BRIP1: Fanconi anemia complementation group J (OMIM:609054, 4/11); Fanconi anemia (ORPHA:84, occasional)
- BUB1 (BUB1 mitotic checkpoint serine/threonine kinase): Mosaic variegated aneuploidy syndrome (ORPHA:1052, very frequent)
- BUB1B: Mosaic variegated aneuploidy syndrome (ORPHA:1052, very frequent)
- BUB3: Mosaic variegated aneuploidy syndrome (ORPHA:1052, very frequent)
- C12orf57: temtamy syndrome (OMIM:218340, 3/5)
- CC2D2A: Meckel syndrome (ORPHA:564, frequent)
- CENPF: Stromme syndrome (OMIM:243605)
- CEP120 (centrosomal protein 120): short-rib thoracic dysplasia 13 with or without polydactyly (OMIM:616300)
- CEP290: Meckel syndrome (ORPHA:564, frequent); Meckel syndrome 4 (OMIM:611134, occasional)
- CEP57: Mosaic variegated aneuploidy syndrome (ORPHA:1052, very frequent)
- CHD2: Epilepsy with myoclonic-atonic seizures (ORPHA:1942, very rare)
- CHD6: Hallermann-Streiff syndrome (ORPHA:2108, very frequent)
- CHD7: CHARGE syndrome (ORPHA:138, frequent); CHARGE syndrome (OMIM:214800)
- CHUK: Bartsocas-Papas syndrome 2 (OMIM:619339, 1/1); cocoon syndrome (OMIM:613630, 2/2)
- COL4A1: Walker-Warburg syndrome (ORPHA:899, frequent); brain small vessel disease 1 with or without ocular anomalies (OMIM:175780, very rare)
- COMT: 22q11.2 deletion syndrome (ORPHA:567, occasional)
- COX14: mitochondrial complex IV deficiency, nuclear type 10 (OMIM:619053, 1/1)
- COX7B: linear skin defects with multiple congenital anomalies 1 (OMIM:309801, 10/11); Microphthalmia with linear skin defects syndrome (ORPHA:2556, very frequent)
- CRB1 (crumbs cell polarity complex component 1): Isolated complete colobomatous microphthalmia (ORPHA:35612, very frequent)
- CRPPA: Walker-Warburg syndrome (ORPHA:899, frequent); muscular dystrophy-dystroglycanopathy (congenital with brain and eye anomalies), type A, 7 (OMIM:614643, 3/6)
- CRYAA: cataract 9 multiple types (OMIM:604219, occasional)
- CSPP1: Meckel syndrome (ORPHA:564, frequent)
- CTDP1: Congenital cataracts-facial dysmorphism-neuropathy syndrome (ORPHA:48431, very frequent)
- CTNNB1: Familial exudative vitreoretinopathy (ORPHA:891, occasional)
- DACT1: Townes-Brocks syndrome (ORPHA:857, occasional)
- DAG1: Walker-Warburg syndrome (ORPHA:899, frequent); muscular dystrophy-dystroglycanopathy (congenital with brain and eye anomalies), type A9 (OMIM:616538)
- DKC1: Cataracts, Hearing Impairment, Nephrotic Syndrome, and Enterocolitis 1 (OMIM:301108, 1/15)
- DLL4: Adams-Oliver syndrome (ORPHA:974, frequent)
- DNA2: Rothmund-Thomson syndrome type 4 (OMIM:620819, 4/7)
- DOCK6: Adams-Oliver syndrome (ORPHA:974, frequent); Adams-Oliver syndrome 2 (OMIM:614219, occasional)
- DONSON: microcephaly-micromelia syndrome (OMIM:251230)
- DPYD: dihydropyrimidine dehydrogenase deficiency (OMIM:274270, 1/22)
- EBP (EBP cholestenol delta-isomerase): MEND syndrome (ORPHA:401973, frequent); X-linked dominant chondrodysplasia punctata (ORPHA:35173, occasional); X-linked chondrodysplasia punctata 2 (OMIM:302960)
- EEFSEC: neurodevelopmental disorder with progressive spasticity and brain abnormalities (OMIM:621102, 1/9)
- EOGT: Adams-Oliver syndrome (ORPHA:974, frequent)
- ERCC1: COFS syndrome (ORPHA:1466, very frequent)
- ERCC2: cerebrooculofacioskeletal syndrome 2 (OMIM:610756, 1/1); trichothiodystrophy 1, photosensitive (OMIM:601675, occasional); COFS syndrome (ORPHA:1466, very frequent); 1 more
- ERCC3: xeroderma pigmentosum group B (OMIM:610651)
- ERCC4: Fanconi anemia (ORPHA:84, occasional)
- ERCC5: cerebrooculofacioskeletal syndrome 3 (OMIM:616570, occasional); xeroderma pigmentosum group G (OMIM:278780, 1/3); COFS syndrome (ORPHA:1466, very frequent)
- ERCC6: Cockayne syndrome type 3 (ORPHA:90324, very rare); cerebrooculofacioskeletal syndrome 1 (OMIM:214150, 3/3); Cockayne syndrome type 2 (OMIM:133540); 1 more
- ERCC8: Cockayne syndrome type 3 (ORPHA:90324, very rare)
- ESCO2: Roberts syndrome (ORPHA:3103, occasional); Roberts-SC phocomelia syndrome (OMIM:268300)
- FAAP100: Fanconi anemia complementation group X (OMIM:621258, 1/3); Fanconi anemia (ORPHA:84, occasional)
- FAM111A: osteocraniostenosis (OMIM:602361, 1/5); autosomal dominant Kenny-Caffey syndrome (OMIM:127000, 5/5)
- FANCA: Fanconi anemia complementation group A (OMIM:227650); Fanconi anemia (ORPHA:84, occasional)
- FANCB: Fanconi anemia (ORPHA:84, occasional); VACTERL with hydrocephalus (ORPHA:3412, occasional)
- FANCC: Fanconi anemia complementation group C (OMIM:227645); Fanconi anemia (ORPHA:84, occasional)
- FANCD2: Fanconi anemia complementation group D2 (OMIM:227646, 17/28); Fanconi anemia (ORPHA:84, occasional)
- FANCE: Fanconi anemia (ORPHA:84, occasional); Fanconi anemia complementation group E (OMIM:600901)
- FANCF: Fanconi anemia complementation group F (OMIM:603467, 2/3); Fanconi anemia (ORPHA:84, occasional)
- FANCG: Fanconi anemia complementation group G (OMIM:614082, 8/22); Fanconi anemia (ORPHA:84, occasional)
- FANCI: Fanconi anemia complementation group I (OMIM:609053, 1/3); Fanconi anemia (ORPHA:84, occasional)
- FANCL: Fanconi anemia complementation group L (OMIM:614083, occasional); Fanconi anemia (ORPHA:84, occasional)
- FANCM: Fanconi anemia (ORPHA:84, occasional)
- FBXW11: neurodevelopmental, jaw, eye, and digital syndrome (OMIM:618914, 1/7)
- FGF3: Otodental syndrome (ORPHA:2791, occasional)
- FGFR1: Hartsfield syndrome (ORPHA:2117, very frequent); encephalocraniocutaneous lipomatosis (OMIM:613001)
- FIG4: Yunis-Varon syndrome (ORPHA:3472, occasional)
- FKRP: muscular dystrophy-dystroglycanopathy (congenital with brain and eye anomalies), type A1 (OMIM:236670, 1/1); Walker-Warburg syndrome (ORPHA:899, frequent); Congenital muscular dystrophy with cerebellar involvement (ORPHA:370959, very rare); 1 more
- FKTN: muscular dystrophy-dystroglycanopathy (congenital with brain and eye anomalies), type A1 (OMIM:236670, 1/1); Walker-Warburg syndrome (ORPHA:899, frequent); muscular dystrophy-dystroglycanopathy (congenital with brain and eye anomalies), type A, 4 (OMIM:253800)
- FOXC1: Isolated aniridia (ORPHA:250923, occasional)
- FOXC2: lymphedema-distichiasis syndrome (OMIM:153400, 1/6)
- FOXE3: Congenital primary aphakia (ORPHA:83461, very frequent); congenital primary aphakia (OMIM:610256)
- FOXL2: blepharophimosis, ptosis, and epicanthus inversus syndrome (OMIM:110100)
- FRAS1: Fraser syndrome (ORPHA:2052, frequent)
- FREM1: Oculotrichoanal syndrome (ORPHA:2717, occasional); oculotrichoanal syndrome (OMIM:248450)
- FREM2: Fraser syndrome 2 (OMIM:617666, 1/4); isolated cryptophthalmia (OMIM:123570); Fraser syndrome (ORPHA:2052, frequent)
- FZD4: Familial exudative vitreoretinopathy (ORPHA:891, occasional); Persistent hyperplastic primary vitreous (ORPHA:91495, very frequent)
- FZD5: microphthalmia/coloboma 11 (OMIM:620731, 2/11)
- GDF3: isolated microphthalmia 7 (OMIM:613704, 2/3)
- GDF6: isolated microphthalmia 4 (OMIM:613094, very frequent)
- GJA1: oculodentodigital dysplasia (OMIM:164200, 8/8); oculodentodigital dysplasia, autosomal recessive (OMIM:257850, 1/2)
- GJA5: chromosome 1q21.1 deletion syndrome (OMIM:612474, 1/21)
- GJA8: chromosome 1q21.1 deletion syndrome (OMIM:612474, 1/21)
- GLI2: holoprosencephaly 9 (OMIM:610829)
- GLI3: Pallister-Hall syndrome (ORPHA:672, frequent); Pallister-Hall syndrome (OMIM:146510, very rare)
- GMPPB: Congenital muscular dystrophy with cerebellar involvement (ORPHA:370959, very rare)
- GON4L: Li-Takada-Miyake syndrome (OMIM:621212, 1/3)
- GP1BB: 22q11.2 deletion syndrome (ORPHA:567, occasional)
- GRIP1: Fraser syndrome (ORPHA:2052, frequent)
- GTF2H5: trichothiodystrophy 3, photosensitive (OMIM:616395, 1/1)
- HCCS: linear skin defects with multiple congenital anomalies 1 (OMIM:309801, 10/11); Microphthalmia with linear skin defects syndrome (ORPHA:2556, very frequent)
- HDAC6: X-linked dominant chondrodysplasia, Chassaing-Lacombe type (OMIM:300863); X-linked dominant chondrodysplasia, Chassaing-Lacombe type (ORPHA:163966, very frequent)
- HIRA: 22q11.2 deletion syndrome (ORPHA:567, occasional)
- HMGB3: X-linked colobomatous microphthalmia-microcephaly-intellectual disability-short stature syndrome (OMIM:300915, 4/4)
- HMX1: oculoauricular syndrome (OMIM:612109, 3/3)
- HRAS: Linear nevus sebaceus syndrome (ORPHA:2612, very frequent)
- HYLS1: hydrolethalus syndrome 1 (OMIM:236680, 49/56); Hydrolethalus (ORPHA:2189, occasional)
- IKBKG: Incontinentia pigmenti (ORPHA:464, occasional); incontinentia pigmenti (OMIM:308300)
- INTS1: neurodevelopmental disorder with cataracts, poor growth, and dysmorphic facies (OMIM:618571, 2/5)
- INTU: short-rib thoracic dysplasia 20 with polydactyly (OMIM:617925)
- ITGAV: immune dysregulation, neurodevelopmental defects, and colitis (OMIM:621375, 1/2)
- JAM3: porencephaly-microcephaly-bilateral congenital cataract syndrome (OMIM:613730, 1/6)
- JARID2: developmental delay with variable intellectual disability and dysmorphic facies (OMIM:620098, 1/16)
- JKAMP (JNK1/MAPK8 associated membrane protein): neurodevelopmental disorder with seizures and impaired intellectual and language development (OMIM:621533, 1/1)
- JMJD1C: 22q11.2 deletion syndrome (ORPHA:567, occasional)
- KDM6A: Kabuki syndrome (ORPHA:2322, very rare)
- KERA: cornea plana 2 (OMIM:217300, 4/4)
- KIF11: Microcephaly-chorioretinopathy-lymphedema syndrome (ORPHA:2526, occasional); microcephaly with or without chorioretinopathy, lymphedema, or impaired intellectual development (OMIM:152950)
- KIF14: microcephaly 20, primary, autosomal recessive (OMIM:617914, 2/6)
- KIF15: braddock-carey syndrome 2 (OMIM:619981, 1/1)
- KIF7: Hydrolethalus (ORPHA:2189, occasional)
- KMT2D: choanal atresia-athelia-hypothyroidism-delayed puberty-short stature syndrome (OMIM:620186, 1/9); Kabuki syndrome (ORPHA:2322, very rare)
- KRAS: Linear nevus sebaceus syndrome (ORPHA:2612, very frequent)
- LAMB2: LAMB2-related infantile-onset nephrotic syndrome (OMIM:614199, 1/9); Pierson syndrome (OMIM:609049, 1/4)
- LARGE1: muscular dystrophy-dystroglycanopathy (congenital with brain and eye anomalies), type A1 (OMIM:236670, 1/1); Walker-Warburg syndrome (ORPHA:899, frequent)
- LMBRD2: developmental delay with variable neurologic and brain abnormalities (OMIM:619694, 2/20)
- LRP5: osteoporosis-pseudoglioma syndrome (OMIM:259770, 4/9); Familial exudative vitreoretinopathy (ORPHA:891, occasional); Osteoporosis-pseudoglioma syndrome (ORPHA:2788, occasional)
- MAB21L2: colobomatous microphthalmia-rhizomelic dysplasia syndrome (OMIM:615877, 2/6)
- MAD2L2 (mitotic arrest deficient 2 like 2): Fanconi anemia (ORPHA:84, occasional)
- MAPRE2: skin creases, congenital symmetric circumferential, 2 (OMIM:616734, 4/4); Multiple benign circumferential skin creases on limbs (ORPHA:2505, occasional)
- MARK2: autosomal dominant intellectual developmental disorder 76 (OMIM:621285, 1/28)
- MAX: polydactyly-macrocephaly syndrome (OMIM:620712, 1/2)
- MBTPS2 (membrane bound transcription factor peptidase, site 2): BRESEK syndrome (ORPHA:85284, frequent)
- MED12: blepharophimosis - intellectual disability syndrome, MKB type (OMIM:300895, 3/5)
- MED16: Guillouet-Gordon syndrome (OMIM:621220, 3/19)
- MED25: congenital cataract-microcephaly-nevus flammeus simplex-severe intellectual disability syndrome (OMIM:616449, 1/6); Basel-Vanagaite-Smirin-Yosef syndrome (ORPHA:464738, occasional)
- MFRP: Isolated complete colobomatous microphthalmia (ORPHA:35612, very frequent); nanophthalmos 2 (OMIM:609549, 5/5); isolated microphthalmia 5 (OMIM:611040, 4/4)
- MITF: coloboma, osteopetrosis, microphthalmia, macrocephaly, albinism, and deafness (OMIM:617306, 2/2)
- MKS1: Meckel syndrome, type 1 (OMIM:249000); Meckel syndrome (ORPHA:564, frequent)
- MPLKIP (M-phase specific PLK1 interacting protein): trichothiodystrophy 4, nonphotosensitive (OMIM:234050, occasional)
- MSL2: Karayol-Borroto-Haghshenas neurodevelopmental syndrome (OMIM:620985, 1/25)
- MT-CYB: Histiocytoid cardiomyopathy (ORPHA:137675, very rare)
- NAA10: microphthalmia, syndromic 1 (OMIM:309800); Microphthalmia, Lenz type (ORPHA:568, very frequent)
- NAV3: neurodevelopmental disorder with poor or absent speech, dysmorphic facies, and behavioral abnormalities (OMIM:621182, 1/1)
- NDP: Norrie disease (OMIM:310600); Familial exudative vitreoretinopathy (ORPHA:891, occasional); Norrie disease (ORPHA:649, very frequent); 2 more
- NDUFB11: linear skin defects with multiple congenital anomalies 1 (OMIM:309801, 10/11); Microphthalmia with linear skin defects syndrome (ORPHA:2556, very frequent)
- NEXMIF: Epilepsy with myoclonic-atonic seizures (ORPHA:1942, very rare)
- NHEJ1: Microphthalmia/Coloboma 13 (OMIM:620968, 6/6)
- NHS: Nance-Horan syndrome (ORPHA:627, occasional); Nance-Horan syndrome (OMIM:302350)
- NOTCH1: Adams-Oliver syndrome (ORPHA:974, frequent)
- NR4A2: Developmental delay-language impairment-dopa responsive dystonia-parkinsonism syndrome due to 2q24 microdeletion (ORPHA:1617, frequent)
- NR6A1: oculovertebral syndrome (OMIM:621277, 1/1)
- NRAS: Linear nevus sebaceus syndrome (ORPHA:2612, very frequent)
- NUP188: sandestig-stefanova syndrome (OMIM:618804, 2/2)
- OCRL: Oculocerebrorenal syndrome of Lowe (ORPHA:534, occasional); oculocerebrorenal syndrome (OMIM:309000)
- OSGEP: Galloway-Mowat syndrome 3 (OMIM:617729, 2/2)
- OTX2: Isolated complete colobomatous microphthalmia (ORPHA:35612, very frequent); syndromic microphthalmia type 5 (OMIM:610125, 9/9)
- PALB2: Fanconi anemia complementation group N (OMIM:610832, 3/7); Fanconi anemia (ORPHA:84, occasional)
- PAX2: renal coloboma syndrome (OMIM:120330)
- PAX6: Microphthalmia/Coloboma 12 (OMIM:120200); Isolated aniridia (ORPHA:250923, occasional); Peters anomaly (OMIM:604229)
- PCYT1A: Spondylometaphyseal dysplasia-cone-rod dystrophy syndrome (ORPHA:85167, occasional); spondylometaphyseal dysplasia-cone-rod dystrophy syndrome (OMIM:608940, 2/4)
- PDE6D: Joubert syndrome 22 (OMIM:615665, 2/3)
- PDGFRB: acroosteolysis-keloid-like lesions-premature aging syndrome (OMIM:601812, 1/4)
- PEX7: Adult Refsum disease (ORPHA:773, occasional)
- PHGDH: Neu-Laxova syndrome 1 (OMIM:256520)
- PHYH (phytanoyl-CoA 2-hydroxylase): Adult Refsum disease (ORPHA:773, occasional)
- PIEZO2: Marden-Walker syndrome (OMIM:248700)
- PIGB: acrofrontofacionasal dysostosis 1 (OMIM:201180, occasional)
- PIGN: Fryns syndrome (ORPHA:2059, occasional)
- PIK3CA: megalencephaly-capillary malformation-polymicrogyria syndrome (OMIM:602501)
- PITX3: cataract 11 multiple types (OMIM:610623)
- PLK4: microcephaly and chorioretinopathy 2 (OMIM:616171)
- POLR1B: Treacher-Collins syndrome (ORPHA:861, occasional)
- POLR1C: Treacher-Collins syndrome (ORPHA:861, occasional)
- POLR1D: Treacher-Collins syndrome (ORPHA:861, occasional)
- POMGNT1: Walker-Warburg syndrome (ORPHA:899, frequent); Congenital muscular dystrophy with cerebellar involvement (ORPHA:370959, very rare); muscular dystrophy-dystroglycanopathy (congenital with brain and eye anomalies), type A3 (OMIM:253280)
- POMGNT2: Walker-Warburg syndrome (ORPHA:899, frequent); muscular dystrophy-dystroglycanopathy (congenital with brain and eye anomalies), type a, 8 (OMIM:614830, 1/6)
- POMK (protein O-mannose kinase): muscular dystrophy-dystroglycanopathy (congenital with brain and eye anomalies), type a, 12 (OMIM:615249); Walker-Warburg syndrome (ORPHA:899, frequent); Congenital muscular dystrophy with cerebellar involvement (ORPHA:370959, very rare)
- POMT1: muscular dystrophy-dystroglycanopathy (congenital with brain and eye anomalies), type A1 (OMIM:236670, 1/1); Walker-Warburg syndrome (ORPHA:899, frequent); Congenital muscular dystrophy with cerebellar involvement (ORPHA:370959, very rare)
- POMT2 (protein O-mannosyltransferase 2): muscular dystrophy-dystroglycanopathy (congenital with brain and eye anomalies), type A1 (OMIM:236670, 1/1); Walker-Warburg syndrome (ORPHA:899, frequent); Congenital muscular dystrophy with cerebellar involvement (ORPHA:370959, very rare); 1 more
- PORCN: Focal dermal hypoplasia (ORPHA:2092, frequent); focal dermal hypoplasia (OMIM:305600)
- PQBP1 (polyglutamine binding protein 1): Renpenning syndrome (OMIM:309500, occasional)
- PRIM1: primordial dwarfism-immunodeficiency-lipodystrophy syndrome (OMIM:620005, 5/5)
- PRR12: neuroocular syndrome 1 (OMIM:619539, 3/5)
- PRSS56: Isolated complete colobomatous microphthalmia (ORPHA:35612, very frequent); isolated microphthalmia 6 (OMIM:613517, 9/9)
- PTCH1: holoprosencephaly 7 (OMIM:610828, 2/4); basal cell nevus syndrome 1 (OMIM:109400); Monosomy 9q22.3 syndrome (ORPHA:77301, very frequent)
- PUF60: Intellectual disability-cardiac anomalies-short stature-joint laxity syndrome (ORPHA:508498, occasional)
- RAB18: Warburg micro syndrome 3 (OMIM:614222, 12/12); Micro syndrome (ORPHA:2510, very frequent)
- RAB3GAP1: Warburg micro syndrome 1 (OMIM:600118); Micro syndrome (ORPHA:2510, very frequent)
- RAB3GAP2: Martsolf syndrome 1 (OMIM:212720, 1/1); Warburg micro syndrome 2 (OMIM:614225, 1/1); Micro syndrome (ORPHA:2510, very frequent)
- RAD51: Fanconi anemia complementation group R (OMIM:617244, 1/1); Fanconi anemia (ORPHA:84, occasional)
- RAD51C: Fanconi anemia (ORPHA:84, occasional)
- RARB: microphthalmia, syndromic 12 (OMIM:615524)
- RAX: Isolated complete colobomatous microphthalmia (ORPHA:35612, very frequent); isolated microphthalmia 3 (OMIM:611038)
- RB1 (RB transcriptional corepressor 1): Monosomy 13q14 syndrome (ORPHA:1587, frequent)
- RBBP8: Seckel syndrome 2 (OMIM:606744, 1/1)
- RBP4: microphthalmia, isolated, with coloboma 10 (OMIM:616428, 8/15)
- RBPJ: Adams-Oliver syndrome (ORPHA:974, frequent)
- RBSN: congenital myelofibrosis with anemia, neutropenia, developmental delay, and ocular abnormalities (OMIM:620939, 3/3)
- RECQL4: Rothmund-Thomson syndrome type 2 (OMIM:268400, 13/13)
- RERE: RERE-related neurodevelopmental syndrome (ORPHA:494344, occasional); neurodevelopmental disorder with or without anomalies of the brain, eye, or heart (OMIM:616975, 2/10)
- RFWD3: Fanconi anemia (ORPHA:84, occasional)
- RHOA: ectodermal dysplasia with facial dysmorphism and acral, ocular, and brain anomalies (OMIM:618727, 1/7)
- RIPK4: Bartsocas-Papas syndrome 1 (OMIM:263650, occasional)
- RPGRIP1: Meckel syndrome (ORPHA:564, frequent)
- RPGRIP1L: Meckel syndrome (ORPHA:564, frequent); Meckel syndrome, type 5 (OMIM:611561, 3/3)
- RREB1: 22q11.2 deletion syndrome (ORPHA:567, occasional)
- RSPO2: Tetraamelia-multiple malformations syndrome (ORPHA:3301, frequent)
- RTTN: microcephalic primordial dwarfism due to RTTN deficiency (OMIM:614833, very rare)
- RXYLT1: Walker-Warburg syndrome (ORPHA:899, frequent)
- SALL1 (spalt like transcription factor 1): Townes-Brocks syndrome (ORPHA:857, occasional)
- SALL4: Acro-renal-ocular syndrome (ORPHA:959, occasional); Duane-radial ray syndrome (OMIM:607323, 95%)
- SCN1A: Epilepsy with myoclonic-atonic seizures (ORPHA:1942, very rare)
- SEC24C: 22q11.2 deletion syndrome (ORPHA:567, occasional)
- SEMA3E (semaphorin 3E): CHARGE syndrome (ORPHA:138, frequent)
- SF3B2: craniofacial microsomia 1 (OMIM:164210)
- SHH: microphthalmia, isolated, with coloboma 5 (OMIM:611638, very frequent); solitary median maxillary central incisor syndrome (OMIM:147250, occasional)
- SIN3A: chromosome 15q24 deletion syndrome (OMIM:613406)
- SIX3: holoprosencephaly 2 (OMIM:157170, 1/4)
- SIX6: Isolated complete colobomatous microphthalmia (ORPHA:35612, very frequent); anophthalmia/microphthalmia-esophageal atresia syndrome (OMIM:206900, 3/9); colobomatous optic disc-macular atrophy-chorioretinopathy syndrome (OMIM:212550, 2/2)
- SLC25A24: Fontaine progeroid syndrome (OMIM:612289)
- SLC2A1: Epilepsy with myoclonic-atonic seizures (ORPHA:1942, very rare)
- SLC38A8: foveal hypoplasia - optic nerve decussation defect - anterior segment dysgenesis syndrome (OMIM:609218, occasional)
- SLC6A1: Epilepsy with myoclonic-atonic seizures (ORPHA:1942, very rare); Proximal 3p25.3 microdeletion syndrome (ORPHA:435638, occasional)
- SLC6A11: Proximal 3p25.3 microdeletion syndrome (ORPHA:435638, occasional)
- SLX4: Fanconi anemia (ORPHA:84, occasional)
- SMAD4: Myhre syndrome (OMIM:139210, occasional)
- SMC5: Atelis syndrome 2 (OMIM:620185, 1/4)
- SMCHD1: arhinia, choanal atresia, and microphthalmia (OMIM:603457); Hyposmia-nasal and ocular hypoplasia-hypogonadotropic hypogonadism syndrome (ORPHA:2250, frequent)
- SMG9: heart and brain malformation syndrome (OMIM:616920)
- SMO: Curry-Jones syndrome (OMIM:601707, 2/10); Curry-Jones syndrome (ORPHA:1553, frequent)
- SMOC1: microphthalmia with limb anomalies (OMIM:206920); Microphthalmia with limb anomalies (ORPHA:1106, very frequent)
- SNAPIN: neurodevelopmental disorder with structural brain abnormalities and craniofacial abnormalities (OMIM:621393, 1/1)
- SOX2: Isolated complete colobomatous microphthalmia (ORPHA:35612, very frequent); anophthalmia/microphthalmia-esophageal atresia syndrome (OMIM:206900, 3/9); Anophthalmia/microphthalmia-esophageal atresia syndrome (ORPHA:77298, very frequent)
- SPECC1L: Tessier number 4 facial cleft (OMIM:600251, 1/1)
- SPOUT1: neurodevelopmental disorder with poor growth, seizures, and brain abnormalities (OMIM:621154, 2/7)
- SRD5A3 (steroid 5 alpha-reductase 3): SRD5A3-congenital disorder of glycosylation (OMIM:612379, 2/7)
- STRA6: Matthew-Wood syndrome (ORPHA:2470, very frequent)
- SYCE1: premature ovarian failure 12 (OMIM:616947)
- SYNGAP1: Epilepsy with myoclonic-atonic seizures (ORPHA:1942, very rare)
- TBC1D20: Warburg micro syndrome 4 (OMIM:615663, 3/4); Micro syndrome (ORPHA:2510, very frequent)
- TBC1D32: Alsahan-Harris syndrome (OMIM:621307, 2/7)
- TBCE: hypoparathyroidism-retardation-dysmorphism syndrome (OMIM:241410, 1/1)
- TBL1XR1: Pierpont syndrome (OMIM:602342); Pierpont syndrome (ORPHA:487825, occasional)
- TBR1: Developmental delay-language impairment-dopa responsive dystonia-parkinsonism syndrome due to 2q24 microdeletion (ORPHA:1617, frequent)
- TBX1: 22q11.2 deletion syndrome (ORPHA:567, occasional)
- TBX15: pelviscapular dysplasia (OMIM:260660)
- TBX4: Tetraamelia-multiple malformations syndrome (ORPHA:3301, frequent)
- TCOF1: Treacher-Collins syndrome (ORPHA:861, occasional)
- TCTN1: Meckel syndrome (ORPHA:564, frequent)
- TCTN2: Meckel syndrome (ORPHA:564, frequent); Meckel syndrome 8 (OMIM:613885, 1/5)
- TCTN3: Meckel syndrome (ORPHA:564, frequent)
- TENM3: microphthalmia, isolated, with coloboma 9 (OMIM:615145, 2/2)
- TFAP2A: branchiooculofacial syndrome (OMIM:113620, 4/6)
- TKFC: triokinase and FMN cyclase deficiency syndrome (OMIM:618805, 1/4)
- TMEM107: Meckel syndrome (ORPHA:564, frequent)
- TMEM216: Joubert syndrome 2 (OMIM:608091); Meckel syndrome (ORPHA:564, frequent); Meckel syndrome 2 (OMIM:603194, 1/9)
- TMEM231: Meckel syndrome (ORPHA:564, frequent)
- TMEM237: Meckel syndrome (ORPHA:564, frequent); Joubert syndrome 14 (OMIM:614424)
- TMEM67 (transmembrane protein 67): Meckel syndrome (ORPHA:564, frequent)
- TMEM98 (transmembrane protein 98): Isolated complete colobomatous microphthalmia (ORPHA:35612, very frequent); nanophthalmos 4 (OMIM:615972, 9/9)
- TMTC3: lissencephaly 8 (OMIM:617255, 1/8)
- TOGARAM1: Joubert syndrome 37 (OMIM:619185, 1/5)
- TOMM7: Garg-Mishra progeroid syndrome (OMIM:620601, 1/1)
- TRIM44: Isolated aniridia (ORPHA:250923, occasional)
- TRIP13: Mosaic variegated aneuploidy syndrome (ORPHA:1052, very frequent)
- TSPAN12 (tetraspanin 12): Familial exudative vitreoretinopathy (ORPHA:891, occasional)
- TUBB: skin creases, congenital symmetric circumferential, 1 (OMIM:156610, 1/3); complex cortical dysplasia with other brain malformations 6 (OMIM:615771, 1/3); Multiple benign circumferential skin creases on limbs (ORPHA:2505, occasional)
- TUBGCP4: microcephaly and chorioretinopathy 3 (OMIM:616335)
- TUBGCP6 (tubulin gamma complex component 6): microcephaly and chorioretinopathy 1 (OMIM:251270)
- TXNDC15: meckel syndrome 14 (OMIM:619879, 1/4); Meckel syndrome (ORPHA:564, frequent)
- UBE2T: Fanconi anemia (ORPHA:84, occasional)
- UFD1: 22q11.2 deletion syndrome (ORPHA:567, occasional)
- VAC14: Yunis-Varon syndrome (ORPHA:3472, occasional)
- VAX1: microphthalmia, syndromic 11 (OMIM:614402, 1/1)
- VPS13B: Cohen syndrome (ORPHA:193, occasional)
- VPS35L: Ritscher-Schinzel syndrome 3 (OMIM:619135, 1/2)
- VSX2: microphthalmia, isolated, with coloboma 3 (OMIM:610092); isolated microphthalmia 2 (OMIM:610093, 6/6)
- WDR37: neurooculocardiogenitourinary syndrome (OMIM:618652, 3/5)
- WDR73: Galloway-Mowat syndrome 1 (OMIM:251300)
- WNT3: Tetraamelia-multiple malformations syndrome (ORPHA:3301, frequent); tetraamelia syndrome 1 (OMIM:273395, 1/3)
- WNT7B: Matthew-Wood syndrome (ORPHA:2470, very frequent)
- XRCC2: Fanconi anemia (ORPHA:84, occasional)
- XYLT2: Spondylo-ocular syndrome (ORPHA:85194, frequent)
- YAP1: coloboma, ocular, with or without hearing impairment, cleft lip/palate, and/or impaired intellectual development (OMIM:120433, 8/11); Uveal coloboma-cleft lip and palate-intellectual disability (ORPHA:1473, frequent)
- ZEB2: Mowat-Wilson syndrome (OMIM:235730); Mowat-Wilson syndrome due to a ZEB2 point mutation (ORPHA:261552, occasional); Mowat-Wilson syndrome due to monosomy 2q22 (ORPHA:261537, occasional)
- ZNF408: Familial exudative vitreoretinopathy (ORPHA:891, occasional)
- ZNF699: DEGCAGS syndrome (OMIM:619488, 1/13)
- ZRSR2: orofaciodigital syndrome 21 (OMIM:301132, 2/7)

Genes in whose patients this phenotype was looked for and not seen (6):
- COX7B : linear skin defects with multiple congenital anomalies 2 (OMIM:300887, 0/4)
- EOGT : Adams-Oliver syndrome 4 (OMIM:615297, 0/5)
- NDUFB11 : linear skin defects with multiple congenital anomalies 3 (OMIM:300952, 0/2)
- POMT1 : muscular dystrophy-dystroglycanopathy (congenital with impaired intellectual development), type B, 1 (OMIM:613155, 0/5)
- PXDN (peroxidasin): anterior segment dysgenesis 7 (OMIM:269400, 0/7)
- TBC1D32 : retinitis pigmentosa 100 (OMIM:621280, 0/5)

Further genes annotated to more specific terms (13):
- AARS1 (alanyl-tRNA synthetase 1)
- CAPN15 (calpain 15)
- CARS1 (cysteinyl-tRNA synthetase 1)
- DBR1 (debranching RNA lariats 1)
- GPRASP2 (G protein-coupled receptor associated sorting protein 2)
- GTF2E2 (general transcription factor IIE subunit 2)
- MAU2 (MAU2 sister chromatid cohesion factor)
- MED13L (mediator complex subunit 13L)
- MYRF (myelin regulatory factor)
- PTBP1 (polypyrimidine tract binding protein 1)
- RNF113A (ring finger protein 113A)
- SNX10 (sorting nexin 10)
- TARS1 (threonyl-tRNA synthetase 1)

Identifier: HP:0000568
Synonyms: Abnormally small eyeball; Abnormally small globe of eye; Microphthalmos
Parent terms: is a Aplasia/Hypoplasia affecting the eye; is a Abnormality of globe size
Child terms with annotated genes: Bilateral microphthalmos (29); Unilateral microphthalmos (4)
